Organism: Homo sapiens
Source: ChEA3 tissue library, heart
Content: genes co-expressed with the factor in samples of this tissue

Co-expressed genes (300):
NUBP2, OTUB1, LZTS2, DUS1L, ZNF219, REPIN1, E4F1, NR2F6, GPS1, SIX5, PAGR1, NELFB, RBM42, BAP1, FKBP8, SLC25A39, CTBP1, CDC34, H1-10, ZC3H3, PTOV1, MAP2K2, POLRMT, ZFTRAF1, AGAP3,
LRCH4, TCEA2, SGTA, RABL6, HEXD, RAB40C, CEP131, TRABD, TRMU, ARRDC1, GIT1, PCBP4, ABHD17A, TAF1C, XAB2, MRPL28, SHARPIN, PICK1, MIB2, SGSM3, PIGQ, AKAP8L, EGLN2, PTDSS2, RAB11FIP3,
MRPS26, INTS11, BACC1, ZNF598, MLST8, TMEM94, MTA1, RFXANK, MED24, STRN4, SCRIB, AKT1, ZNF775, SELENOO, SH2B1, RNPS1, HDAC5, CNPY3, RHOT2, APBB1, PLEKHM2, ZNF787, PPP2R1A, QTRT1, INPP5E,
RHBDD3, COPE, REXO1, CDK9, COASY, AAMP, SCAF1, CRACR2B, ATAD3A, PACS2, ADRM1, BRAT1, TAB1, COQ8B, FAM3A, SAMD1, TELO2, NAPRT, GPX4, RGL2, GPSM1, ABHD8, ADCK5, SPSB3, CXXC1,
TBL3, TBC1D10B, HSPBP1, TBC1D13, DIPK1B, PPP1R16A, UCK1, EXOSC4, TRMT1, HGS, POLL, TPRN, PIN1, DNAJC4, VPS37B, RNF126, PUF60, ZNF580, SGSM2, TAF6, ARF5, STARD3, SSBP4, PRKAR1B, RNF31,
TRIR, LRRC14, INTS15, SH3GLB2, DRG2, NOSIP, TMEM129, PCIF1, TECR, LYPLA2, SART1, PCBP1, NFKBIL1, PAXX, CACFD1, SHC2, EIF3G, CTDNEP1, RTKN, BRF1, DHX30, PPP1R26, CLASRP, CCDC124, FARSA,
VPS28, CCDC85C, GAMT, CUEDC2, TIMM17B, DEAF1, MBD3, ERI3, NT5C, MVB12A, PRKD2, INTS1, GET4, PDXP, ALDH4A1, PMPCA, DGCR6L, CCDC97, PPP1CA, MED25, TP53I13, CHMP1A, METTL26, POLD2, PRR12,
MCRIP1, ATG4B, P4HTM, JUP, RABEP2, USP20, PNKP, SIVA1, INPPL1, CIAO3, KAT2A, SCAND1, IRF2BP1, PGAP3, GPAA1, ZFAND2B, EIF2B4, TRMT2A, HDHD5, TMED1, CCAR2, RUSC1, MRPS34, CDIP1, FAAP100,
DCAF15, C1orf159, PLEKHH3, CLPP, GNB2, ELAC2, CCS, CTDSP1, DNPH1, MPND, AKAP17A, FBRSL1, FBXO44, PPP1R37, HSF1, WDR18, CHERP, KLHDC3, KATNB1, TOM1, LRRC75B, PPP6R1, TSSC4, PYGO2, XKR8,
MIER2, SMARCB1, SORBS3, SMG5, LRP3, PQBP1, CCDC106, CORO7, PRPF6, NPEPL1, YJU2, RUSF1, HMG20B, SF3A2, MTCH1, THAP11, SLC25A29, THAP4, BBLN, STUB1, DYNC2I2, NME3, AGPAT1, ADAT3, CCDC28B,
ZNF777, OXLD1, GAK, FBXO46, STRA13, BCAR1, CHMP6, FIZ1, LAGE3, CROCC, TAF6L, NECAB3, TMEM259, SZRD1, GLI4, ACAP3, CD2BP2, GRAMD1A, PALM, GUK1, DPH7, GTPBP3, SLC33A2, BAK1, EXOC3,
RPS15, ACTR1A, HID1, UBTF, LRWD1, ERF, PPP1R35, PGAP6, SCRN2, EML3, RALGDS, ZSCAN18, ARVCF, RAB11B, MORC2, UBL7, FBXL15, POLDIP3, BAG6, DHX34, GRHPR, ASPSCR1, COMMD7, UBB, TEAD2

Transcription factor: ZNF444 (zinc finger protein 444)
